Organism: Mus musculus
Source: singleCellBase
Tissue: Striatal

Markers, PMID 32681824 (1):
- Csf1r (colony stimulating factor 1 receptor)

Cell type: Microglia cells, Striatal
Papers: Cell Type-Specific Transcriptomics Reveals that Mutant Huntingtin Leads to Mitochondrial RNA Release and Neuronal Innate Immune Activation
